P00029 Huntington disease
Rattus norvegicus, miEAA, miRWalk Pathways mature

microRNAs (10):
rno-let-7e-5p, rno-miR-101a-3p, rno-miR-101b-3p, rno-miR-132-3p, rno-miR-21-5p, rno-miR-290, rno-miR-301a-3p, rno-miR-34a-5p, rno-miR-382-5p, rno-miR-7a-5p
